Crouzon syndrome
Homo sapiens, Enrichr library Rare Diseases AutoRIF Gene Lists

Set type: genes associated with a disease
Resource: https://amp.pharm.mssm.edu/geneshot/

Genes (143):
- ABO (ABO, alpha 1-3-N-acetylgalactosaminyltransferase and alpha 1-3-galactosyltransferase)
- ABR (ABR activator of RhoGEF and GTPase)
- ADM (adrenomedullin)
- AFP (alpha fetoprotein)
- AGA (aspartylglucosaminidase)
- ALX4 (ALX homeobox 4)
- ANKH (ANKH inorganic pyrophosphate transport regulator)
- ARC (activity regulated cytoskeleton associated protein)
- ATR (ATR checkpoint kinase)
- BBOX1 (gamma-butyrobetaine hydroxylase 1)
- BCR (BCR activator of RhoGEF and GTPase)
- BMPER (BMP binding endothelial regulator)
- BOLL (boule RNA binding protein)
- C2 (complement C2)
- C3 (complement C3)
- C5 (complement C5)
- C6 (complement C6)
- CAD (carbamoyl-phosphate synthetase 2, aspartate transcarbamylase, and dihydroorotase)
- CAMK2A (calcium/calmodulin dependent protein kinase II alpha)
- CAST (calpastatin)
- CCNQ (cyclin Q)
- CDK10 (cyclin dependent kinase 10)
- CFD (complement factor D)
- CHAT (choline O-acetyltransferase)
- CHD7 (chromodomain helicase DNA binding protein 7)
- COIL (coilin)
- COL2A1 (collagen type II alpha 1 chain)
- CTSK (cathepsin K)
- DHODH (dihydroorotate dehydrogenase (quinone))
- DLX5 (distal-less homeobox 5)
- EDN1 (endothelin 1)
- EDNRA (endothelin receptor type A)
- EFNB1 (ephrin B1)
- EFTUD2 (elongation factor Tu GTP binding domain containing 2)
- EIF4A3 (eukaryotic translation initiation factor 4A3)
- ERBB2 (erb-b2 receptor tyrosine kinase 2)
- ESCO2 (establishment of sister chromatid cohesion N-acetyltransferase 2)
- EVC (EvC ciliary complex subunit 1)
- EXT2 (exostosin glycosyltransferase 2)
- EYA1 (EYA transcriptional coactivator and phosphatase 1)
- FGD1 (FYVE, RhoGEF and PH domain containing 1)
- FGF1 (fibroblast growth factor 1)
- FGF10 (fibroblast growth factor 10)
- FGF2 (fibroblast growth factor 2)
- FGF23 (fibroblast growth factor 23)
- FGF3 (fibroblast growth factor 3)
- FGF4 (fibroblast growth factor 4)
- FGF7 (fibroblast growth factor 7)
- FGF8 (fibroblast growth factor 8)
- FGFR1 (fibroblast growth factor receptor 1)
- FGFR2 (fibroblast growth factor receptor 2)
- FGFR3 (fibroblast growth factor receptor 3)
- FGFRL1 (fibroblast growth factor receptor like 1)
- FH (fumarate hydratase)
- FOXC1 (forkhead box C1)
- FRAS1 (Fraser extracellular matrix complex subunit 1)
- FREM1 (FRAS1 related extracellular matrix 1)
- FRS2 (fibroblast growth factor receptor substrate 2)
- GATA3 (GATA binding protein 3)
- GJA1 (gap junction protein alpha 1)
- GLI3 (GLI family zinc finger 3)
- GRB2 (growth factor receptor bound protein 2)
- HOXA2 (homeobox A2)
- HP (haptoglobin)
- IDE (insulin degrading enzyme)
- IHH (Indian hedgehog signaling molecule)
- IL11 (interleukin 11)
- IL11RA (interleukin 11 receptor subunit alpha)
- INS (insulin)
- JAG1 (jagged canonical Notch ligand 1)
- LMBR1 (limb development membrane protein 1)
- MAL (mal, T cell differentiation protein (MAL blood group))
- MAPK1 (mitogen-activated protein kinase 1)
- MARCO (macrophage receptor with collagenous structure)
- MID1 (midline 1)
- MSC (musculin)
- MSX1 (msh homeobox 1)
- MSX2 (msh homeobox 2)
- MTOR (mechanistic target of rapamycin kinase)
- MYH3 (myosin heavy chain 3)
- MYT1 (myelin transcription factor 1)
- NALCN (sodium leak channel, non-selective)
- NAPB (NSF attachment protein beta)
- NF1 (neurofibromin 1)
- NF2 (NF2, moesin-ezrin-radixin like (MERLIN) tumor suppressor)
- NIPBL (NIPBL cohesin loading factor)
- NOLC1 (nucleolar and coiled-body phosphoprotein 1)
- NOP56 (NOP56 ribonucleoprotein)
- NOTCH1 (notch receptor 1)
- NOTCH2 (notch receptor 2)
- NSF (N-ethylmaleimide sensitive factor, vesicle fusing ATPase)
- OLAH (oleoyl-ACP hydrolase)
- OTX2 (orthodenticle homeobox 2)
- PAFAH1B1 (platelet activating factor acetylhydrolase 1b regulatory subunit 1)
- PAM (peptidylglycine alpha-amidating monooxygenase)
- PAX3 (paired box 3)
- PAX9 (paired box 9)
- PGD (phosphogluconate dehydrogenase)
- PLCD3 (phospholipase C delta 3)
- POLE (DNA polymerase epsilon, catalytic subunit)
- POLR1C (RNA polymerase I and III subunit C)
- POLR1D (RNA polymerase I and III subunit D)
- POMC (proopiomelanocortin)
- POR (cytochrome p450 oxidoreductase)
- PRY (PTPN13 like Y-linked)
- PTER (phosphotriesterase related)
- PTH (parathyroid hormone)
- PTPN11 (protein tyrosine phosphatase non-receptor type 11)
- PYGO2 (pygopus family PHD finger 2)
- RAD21 (RAD21 cohesin complex component)
- RECK (reversion inducing cysteine rich protein with kazal motifs)
- RPS14 (ribosomal protein S14)
- RUNX2 (RUNX family transcription factor 2)
- SALL1 (spalt like transcription factor 1)
- SCD (stearoyl-CoA desaturase)
- SF3B4 (splicing factor 3b subunit 4)
- SHH (sonic hedgehog signaling molecule)
- SIX1 (SIX homeobox 1)
- SLA (Src like adaptor)
- SMC1A (structural maintenance of chromosomes 1A)
- SMC3 (structural maintenance of chromosomes 3)
- SOX10 (SRY-box transcription factor 10)
- SOX9 (SRY-box transcription factor 9)
- SPARC (secreted protein acidic and cysteine rich)
- SPECC1L (sperm antigen with calponin homology and coiled-coil domains 1 like)
- SPP1 (secreted phosphoprotein 1)
- SRC (SRC proto-oncogene, non-receptor tyrosine kinase)
- SRI (sorcin)
- STAR (steroidogenic acute regulatory protein)
- TBX1 (T-box transcription factor 1)
- TCOF1 (treacle ribosome biogenesis factor 1)
- TEF (TEF transcription factor, PAR bZIP family member)
- TFAP2A (transcription factor AP-2 alpha)
- TGFBR3 (transforming growth factor beta receptor 3)
- TP53 (tumor protein p53)
- TRIO (trio Rho guanine nucleotide exchange factor)
- TWIST1 (twist family bHLH transcription factor 1)
- TWIST2 (twist family bHLH transcription factor 2)
- TXNL4A (thioredoxin like 4A)
- TYR (tyrosinase)
- VIP (vasoactive intestinal peptide)
- VWA1 (von Willebrand factor A domain containing 1)
- ZSWIM6 (zinc finger SWIM-type containing 6)
